# penetration of zona pellucida

Organism: Gallus gallus
Source: Gene Ontology annotations
Aspect: biological process
Evidence codes: IEA electronic annotation

The infiltration by sperm of the zona pellucida to reach the oocyte. The process involves digestive enzymes from a modified lysosome called the acrosome, situated at the head of the sperm.

Genes annotated directly (1):
- HYAL3 (hyaluronoglucosaminidase 3): involved in, IEA

Identifier: GO:0007341
Parent terms: is a multi-multicellular organism process; is a multicellular organismal reproductive process; part of single fertilization
